Organism: Mus musculus
Source: Enrichr library MGI Mammalian Phenotype 2017
Set type: genes associated with a phenotype

Genes (34):
Slc25a4, Kl, Dbn1, Adipor1, Cisd2, Cul3, Pik3c2a, Pls3, Tfap2b, Acvr1b, Casr, Arrb2, Lepr, Mysm1, Sfrp1, Mtss2, Cox19, Rrm2b, Phospho1, Rpl38, Fgf23, Cast, Pgs1, Cpt2, Itch,
Mcf2l, Pitx3, Txnip, Wwox, Gnas, Col4a5, Gcm2, Abcb4, Galnt3

Set: MP:0001566 increased circulating phosphate level
